# perinucleolar chromocenter

Organism: Arabidopsis thaliana
Source: Gene Ontology annotations
Aspect: cellular component
Evidence codes: IDA direct assay

A chromocenter adjacent to the nucleolus.

Genes annotated directly (2):
- MBD5 (methyl-CPG-binding domain protein 5): located in, IDA PMID:15805479
- MBD6 (methyl-CPG-binding domain 6): located in, IDA PMID:15805479

Identifier: GO:0010370
Parent terms: is a chromocenter
